Organism: Homo sapiens
Source: ChEA3 tissue library, fibroblast
Content: genes co-expressed with the factor in samples of this tissue

Co-expressed genes (300):
SOX3, TMEM196, SRY, GAB4, HNRNPA1P12, NPM1P14, RFPL4AP6, SETP5, STOML3, RLN1, RAB19, RP11-472F14.4, RP11-788A1.1, MTCO1P55, RP11-540D14.8, CHRNA6, RP11-701H24.9, NAP1L1P2, ADGRF3, BANK1, RP11-462H3.2, ALG1L1P, FGF21, HNRNPLP2, PABPC1L2B,
RP11-618P17.4, TRAV22, ZNF280A, C19orf48P, RP11-240B13.2, GRB7, MTND4LP3, HNRNPA1P73, SMPDL3B, HSPA8P17, RP11-15H20.2, RP5-1106H14.1, TPTE2P2, MSX2P1, H2BC6, C12orf57, RP11-495P10.4, DUSP29, KRTAP22-2, FAM220CP, MEMO1P4, RP11-2G1.2, SNHG32, FGF4, RP11-39H3.1,
PMS2P2, RPL23A, H2AC25, KCNC3, TMEM45B, LRFN2, EZHIP, PRMT3, RPL17, PCDHA12, FAM201B, H2BC12L, ZNF75A, SCRT2, HTR2C, IRF3, LRRTM4, KB-1592A4.16, EEF1A1P6, VCY, VCY1B, PRSS44P, UST, ZMYM2, ZBTB32,
USP43, GDAP1L1, FRG2MP, CTC-518B2.8, CLCN1, SCUBE2, SCAND3, RP11-639F1.3, AC134915.1, UBE2V1P4, RP11-424E7.6, H2BC7, RP11-419C19.3, TENT5D, SNURF, AC027612.4, HTR3A, YBX2P1, AKAIN1, RPL21P12, CSKMT, EIF4A2, NMU, SFXN5, RBMX,
NDUFS7, PRR23B, CSAG2, GNL3, RP11-5N11.1, NANOG, RPL7P9, RP11-353N4.5, DPRX, CDCA4P3, FOXD3, RPS12P15, FHIP1A, CTD-2542C24.3, NOP56, CNMD, HAS3, KRTCAP3, PRKCG, HES7, OR2X1P, RP5-875O13.7, LCK, PCDHA11, CRYGEP,
FIGLA, PIH1D1, C1QTNF8, ADGRV1, FERRY3, PHB2, GAPDHP56, GRID2IP, OR1R1, CTC-327F10.1, EDDM3A, SPPL2B, AVPR1B, STAP1, FTLP12, TMEM107, KBTBD13, UGT3A2, RP11-433A19.2, EIF4EBP2P3, RP11-112L18.1, KCNG3, CHST8, RPS29, RPL17P12,
MFSD6L, MOS, SLCO1A2, TAF1D, CCAR1, POU5F1P2, H2BC8, IGSF9B, GALNT8, PROKR2, CIAPIN1P, SALL3, MYCN, AC016708.2, RP4-559A3.7, TBL1Y, FGFR4, USP17L10, AC096664.2, GLT1D1, DRD3, FOXJ1, RAB3IP, CATSPER4, ATP1A3,
ZNRF2P3, CA15P2, RABGGTB, SERPINF2, OR7E10P, CAMKV, PROKR1, HIGD1AP6, GLDC, RPL23AP40, NALF2, OR7E89P, RPL21, GPRC6A, RP11-167P22.5, KDR, CTA-313A17.5, CELSR3, H2AC17, PFAS, MLF1, CTD-2319I12.10, CLN8, CCNB1IP1, RP11-259G18.2,
NEK8, BEND4, PTPN6, GCNT2, AC005477.1, DSCC1, PCDHA7, SUGP1, SPATA16, AP000275.64, NOP58, RP13-395E19.4, VASH2, ZNF254, TENT5B, FREM2, CBLC, PHF21B, CDC5L, AC012314.19, HSPD1P21, SCRN3, H1-6, CXorf65, KRT8P35,
FBXO47, MEGF10, LTA4H, RPL39L, SORL1, RP11-317B3.2, PTPRZ1, PROM1, REC8, PGAM1P5, VRTN, CICP3, PRSS29P, CTC-490E21.13, LRRN1, RCC1, TEX15, WNK2, LARGE2, GRIK5, PRSS8, RP11-547M24.1, OR1P1, CRYBG2, CLDN6,
WDR72, POU6F2, SALL2, RP11-216F5.1, TMEM114, SLC7A3, VANGL2, PCDH1, GRID2, TAF15, PDZD4, GINS1, RESF1, FLACC1, PTPRD, ADD2, NSUN7, MRPS18AP1, SALL4, RP11-185O21.1, WBP1, RP11-452N17.1, RP11-1348G14.6, PCSK9, USP28,
RP11-301M17.1, ING5, TMEM151B, FRAS1, CELSR2, IGF2BP1, TRAIP, RNF5P1, RPL3, GPRIN2, OLIG1, MBTD1, RP11-207F8.1, F11R, DAZL, RANBP1, PREX2, FGF19, RHBDL3, CRIPTOP2, RPS4XP13, RCC2, GAL3ST3, PACSIN1, RBM47

Transcription factor: HES3 (hes family bHLH transcription factor 3)
